Organism: Homo sapiens
Source: ChEA3 tissue library, ovary
Content: genes co-expressed with the factor in samples of this tissue

Co-expressed genes (300):
MC2R, RP11-501M7.1, PLK5, EEF1A1P10, CTB-25J19.1, ARAFP3, SNX33, LDHAL6DP, CTD-2313J17.3, AC138649.1, KBTBD13, DHODH, FCRL2, ST6GALNAC4P1, CTB-31N19.4, RBM17P2, PIN1P1, PRR36, RP3-449O17.1, DMRT2, NOVA2, RP1-37M3.8, CCNB1IP1P2, RP11-958N24.1, ABO,
CDHR2, RP11-611O2.2, VPS25P1, AC068044.1, PKD2, VSIG8, AC004899.3, EIF4A3P1, GPR88, MOBP, CBFA2T2, SREBF2, TNXA, ABC13-47488600E17.1, RP11-74M13.5, NR4A3, ZNF677, ZNF793, AMPD3, GS1-124K5.9, ACSF2, ERAS, SIK3, IL22RA1, NUTF2P5,
THAP12P9, ASAP3, TSPAN19, CYLD, SSH1, STX1A, PMS2P3, ZNF223, TRIOBP, ZBTB42, OR52T1P, WDR31, DGAT1, CEP43, MMUT, SOX5, RP11-365F18.3, CALM1P1, RP13-228J13.6, DUX4L34, NRXN1, GPR21, CD180, RP11-434D2.9, GGT3P,
FAM209A, RPH3A, TBX4, EGFEM1P, SHROOM2, FBXO46, C5AR2, ABCD1P2, TRIM56, YBX1P4, HSPA2, LDC1P, CNR2, RP11-65J3.6, NRG4, AC007394.3, TBC1D3G, SYT7, CYP1A2, ZNF160, CDH26, RP11-411B10.5, ODAD4, NPHP3-ACAD11, RNFT2,
RAD54L2, CTRB2, MYCBPAP, TMEM127, RP11-312A15.1, DAND5, ZNF445, AC023491.2, PRSS40A, ZNF788P, MAPK10, GTF2IP11, TRIM26, AP000445.1, CFLAR, AC079781.8, PPARGC1B, IZUMO1R, NANOGP7, TMEM74B, ESPNP, RP1-296G17.3, RP11-331G2.6, SGSM1, PRKCD,
SLC16A11, MESTP1, BNIP3P20, MITF, ACP7, DACT3, MGC2752, HSD17B3, CEACAM19, RP11-638L3.4, ZC3H11D, RP11-301G21.1, AC010646.3, CHST13, GOLGA2P9, RP11-74E24.2, TLR12P, DRC12, PLGRKT, PRKAG1, PPP6R1, RP11-434I12.5, RP11-366M4.15, ALG1L2, IGSF21,
ZNF554, CEACAM22P, CACFD1, CAPN6, KCNH6, ABC7-42418200C9.1, LTO1, PABPC1P13, FAM222A, NTPCR, SHH, GPD1, MRPL9P1, C10orf53, RP11-552J9.14, XRCC1, RP11-1166P10.6, HSDL1, ZNF483, FBXL20, FLT4, DNM1P51, NHSL2, MTCO1P54, RP11-403E24.1,
TMEM231, CCDC157, LRIT2, FAM169BP, NARS1P2, AHI1, MTCYBP11, AL353662.1, CRX, ABC7-481722F1.1, ACVR1, GS1-388B5.4, KCNK16, AGO3, ARL2BPP3, PES1P1, EVA1C, RP11-475I24.7, RABEPKP1, B4GALNT2, RP11-349A22.2, RPL18AP2, FTLP10, OR4K3, OR11Q1P,
PSMC1P6, CLN8, RP11-444C12.1, RP1-20N18.4, ABCD1P4, DNM1P30, RP11-497J7.2, SPMIP9, RP11-96L14.8, OR8A2P, PARD6G, OR5L1, RCC2P5, QRICH2, ZBTB4, ANKRD54P1, GSTM5, IPPKP1, RP11-307A17.2, EIF4A2P5, ZNF844, RP11-545A16.3, FKBP4P7, ACTR3C, SMPD4P1,
MOGAT3, OPN1MW, NEU2, CHRNA3, LMAN1L, RP11-820K3.2, IGKV1D-12, OR6N1, RPS4XP4, RP11-440I14.4, PROKR1, RP11-1023L17.2, FMN1, EIF4BP8, RP11-528A10.1, RPL32P34, DNAAF6, RP11-529H20.3, RP4-614C10.5, DHFR2, TEKT5, EIF4ENIF1, KRT19P3, OR1F12P, RP11-568K15.1,
SETDB1, NLK, TLX1, RP11-93I21.2, C2orf92, CACNG2, RP1-228H13.2, RP11-109P14.2, RP11-640N20.6, AC017104.4, UBE2QL1, DIAPH2, TUBBP6, CCT4P2, CTD-2275D10.2, RP11-298C3.2, MRM3P1, AC125238.3, CAMK2A, TCF3P1, KLK2, RP11-69H7.4, ZRSR2, IL40, RP3-400B16.2,
YPEL5P1, SPTBN5, TMPRSS11B, NOTO, CNGA2, MAPKAPK5, RBPMS2P1, ARMH1, ERICH4, ASS1P4, PPP1R26P4, OR7E22P, RP11-30M20.1, HES2, VDAC1P3, FRG2DP, MAPK8IP2, CRYBB2P1, RP11-345J4.3, ZBTB7C, CYP4F30P, SPDYE13, GARIN5A, SLC30A1, PPFIBP2

Transcription factor: ZNF83 (zinc finger protein 83)
